GO term: activation of adenylate cyclase activity
Species: Rattus norvegicus
Database: Gene Ontology annotations
Description: Any process that initiates the activity of the inactive enzyme adenylate cyclase.
Identifier: GO:0007190
Synonyms: adenylate cyclase activation; adenylyl cyclase activation
Parent terms: is a positive regulation of adenylate cyclase activity
Aspect: biological process
Evidence codes: ISS sequence or structural similarity

Genes annotated directly (1):
- Acr (acrosin): involved in, ISS
